Organism: Homo sapiens
Source: ChEA3 tissue library, all tissues
Content: genes co-expressed with the factor in samples of this tissue

Co-expressed genes (300):
HMX3, TRPM5, DRD5P2, FCER2, POU2AF2, BMX, PIK3R6, RGS13, EBI3, RP11-330H6.5, H3P4, CD70, HTR3E, TNFRSF13B, ANGPTL6, AVIL, H2AC16, TMC5, XXBAC-BPG246D15.9, H3C12, POU2F3, RP11-887P2.3, EIF1P3, H3C13, H2AC13,
AC136616.2, TNFRSF8, PPAN-P2RY11, F8A2, H2BC12, RP11-490H24.5, H3C15, H3C14, IL21R, H2AC18, H2BC27P, H3C8, H3C3, SH2D6, IRAG2, SEMA7A, GCSAM, CCL22, DRD5, CLEC17A, CTD-2207O23.10, WNT10A, HCG4P5, H4C9, C20orf204,
H2AC14, HLA-DPB2, FCRLA, RSPO4, CD79A, RP11-159H22.1, ALKAL1, IRF4, SPIB, TNFSF9, H3C7, H2AX, CR2, CORO7-PAM16, HLA-DQB1, AC090602.2, ANKRD33B, AICDA, GPR55, H2BC9, AC002310.17, IGHV3OR16-9, GPR15, SPN, FNBP1,
CD19, H3C10, RP1-34B20.21, H2AC15, PRMT1, H2BC17, H2AC21, PAX5, HLA-H, KCNQ4, AK4P1, H3C2, H3C4, TLR10, H2AC8, PPAN, PSD2, AC141272.1, CHI3L2, H3C11, H2AC7, CRIPTOP7, AC009065.1, HLA-DOA, MYO1G,
CSK, PRMT2IP, INCENP, H2BC4, NUP62, TNFRSF17, CCR10, IGHV6-1, H2AC4, CDC42P6, CD40, CD22, ZBTB32, TBXT, H2BC18, H4C16, RFTN1, U2AF2, TLR7, H1-5, PLAAT2, MDGA2, H1-3, MAP4K1, H1-4,
CD80, TRAF4, IGHM, H2BC11, PPP1R16B, BAX, ST13P19, TLR9, PPM1G, RP11-262H14.5, NRG2, CD48, ZNF296, PTK2B, THOP1, DUSP2, HNRNPF, H4C14, KIFC1, TNFRSF13C, ZFAT, EEF1A1P5, NEK6, PTMA, NRROS,
ARHGEF19, MCM5, SLC35E1P1, IKZF2, FEN1, BFSP2, H1-2, MIF, RRS1, AC111155.1, H2AC11, SF3A2, MEF2B, P2RY10, RPL22L1, PTPN6, CCDC71, GEMIN4, TCF3, ANXA6, GSDME, HMSD, H2BC13, TIFA, H2BC15,
FSCN1, PHB2, H4C11, RP11-140L24.4, HNRNPAB, ALYREF, H2BC10, H4C5, HLA-DRB1, SNRPB, KMT5AP1, ACTB, ENTPD1, POU2AF1, RTEL1P1, TAS1R3, PGAM1, TACC3, IL4I1, H2BC14, AC009133.22, IRF5, MCM2, OGDHL, AGPAT5,
RCC2, CH507-9B2.1, HIC1, KDM2B, RPL29, HOXA2, RP11-170L3.7, MTA2, PDLIM1, CARMIL2, SNRNP25, NFKBIE, CLECL1, CARM1, BLK, PCBP1, SRSF2, SYNGR2, TSSC4, HASPIN, NUS1P1, MOB3A, AHRR, CNTN6, RAVER1,
LMNB1, TFEB, ELP5, MTFP1, SPINDOC, HVCN1, LY75-CD302, BUB3, TNFSF11, C1QBP, IMP4, SHISA8, KHSRP, LIG1, NUP210, H2AC17, CORO1A, H3C1, PRAG1, MKNK2, TRAP1, ARHGAP17, ARPC5L, UBALD2, BTLA,
MARCKSL1, H2BC6, TRMU, BIK, CYS1, TSPAN33, LMNB2, H4C1, H4C2, HLA-DRB3, MS4A1, PES1, NOXO1, RCC1, ILF3, MRPL4, MYBBP1A, CHAF1A, RPL27, FBL, NFKB2, ZCCHC3, CTSH, AURKB, LY75,
PMAIP1, LONP1, GTF3C5, SHMT2, HNRNPL, SLC12A8, PARP1, RPS26P8, TP53, EHD4, KHDRBS1, HOXC12, RAN, B3GNT2, HLA-DQA1, DHX37, SNRPA, H2AC20, MRPL12, PROB1, POLR3G, PI4K2B, ATP2A3, SH2B2, MCOLN2

Transcription factor: HMX2 (H6 family homeobox 2)
